# carbohydrate phosphorylation

Organism: Saccharomyces cerevisiae S288C
Source: Gene Ontology annotations
Aspect: biological process
Evidence codes: IDA direct assay; IEA electronic annotation

The process of introducing a phosphate group into a carbohydrate, any organic compound based on the general formula Cx(H2O)y.

Genes annotated directly (3):
- GAL1 (galactokinase): involved in, IDA PMID:14144; IEA
- GAL3 (transcriptional regulator GAL3): involved in, IEA
- RBK1 (putative ribokinase): involved in, IEA

Identifier: GO:0046835
Parent terms: is a carbohydrate metabolic process; is a phosphorylation
